Set: bifid scrotum
Species: Homo sapiens
Database: Harmonizome dataset HPO Gene-Disease Associations
Description: Midline indentation or cleft of the scrotum. (Human Phenotype Ontology, HP_0000048)
Link: http://compbio.charite.de/hpoweb/showterm?id=HP:0000048
Set type: phenotype
Association: gene-phenotype associations by mapping disease genes to disease phenotypes
Measurement: association by data aggregation

Genes (22):
- AR (androgen receptor)
- BMP4 (bone morphogenetic protein 4)
- BUB1B (BUB1 mitotic checkpoint serine/threonine kinase B)
- CHD7 (chromodomain helicase DNA binding protein 7)
- DHCR7 (7-dehydrocholesterol reductase)
- EPHX1 (epoxide hydrolase 1)
- FAT4 (FAT atypical cadherin 4)
- FGFR2 (fibroblast growth factor receptor 2)
- FGFR3 (fibroblast growth factor receptor 3)
- HOXA13 (homeobox A13)
- HOXD13 (homeobox D13)
- IRF6 (interferon regulatory factor 6)
- MNX1 (motor neuron and pancreas homeobox 1)
- POR (cytochrome p450 oxidoreductase)
- RAB40AL (RAB40A like)
- SALL1 (spalt like transcription factor 1)
- SEMA3E (semaphorin 3E)
- SOX9 (SRY-box transcription factor 9)
- SRD5A2 (steroid 5 alpha-reductase 2)
- SRY (sex determining region Y)
- UPB1 (beta-ureidopropionase 1)
- ZEB2 (zinc finger E-box binding homeobox 2)
